# PMC2958130__F5

Organism: Homo sapiens
Source: Harmonizome dataset PFOCR Pathway Figure Associations 2024
Set type: pathway
Association: protein-pathway associations extracted from figures in published literature
Measurement: association by literature curation

Intertwining Threshold Settings, Biological Data and Database Knowledge to Optimize the Selection of Differentially Expressed Genes from Microarray (Pathway Figure Optical Character Recognition, )

Genes (8):
CD14, ICAM1, LBP, LY96, MMP9, TLR4, TRAF6, VCAM1

Study: PMC2958130
Link: https://pfocr.wikipathways.org/figures/PMC2958130__F5.html
